protein kinase B binding
Dictyostelium discoideum, Gene Ontology annotations

Binding to protein kinase B, an intracellular kinase that is important in regulating glucose metabolism.

Identifier: GO:0043422
Synonyms: Akt binding; PKB binding
Parent terms: is a protein kinase binding
Aspect: molecular function
Evidence codes: IPI physical interaction

Genes annotated directly (2):
- abpC (actin binding protein): enables, IPI with pkbA PMID:16735078
- rasD (Ras GTPase): enables, IPI with pkbA PMID:16735078
